Organism: Saccharomyces cerevisiae S288C
Source: Alliance of Genome Resources disease annotations
Evidence codes: ISS sequence or structural similarity

Associated genes (1):
- CCT5 (chaperonin-containing T-complex subunit CCT5): implicated, ISS based on BBS10 (Hsa) PMID:28542158

Disease: Bardet-Biedl syndrome 10
A Bardet-Biedl syndrome that has material basis in homozygous or compound heterozygous mutation in the BBS10 gene on chromosome 12q21.
Identifier: DOID:0110132
Synonyms: Bardet-Biedl syndrome type 10; BBS10; BBS10-related condition
Parent terms: is a Bardet-Biedl syndrome
